arachidonate transmembrane transporter activity
Homo sapiens, Gene Ontology annotations

Enables the transfer of arachidonate from one side of a membrane to the other.

Identifier: GO:1903962
Parent terms: is a long-chain fatty acid transmembrane transporter activity
Aspect: molecular function
Evidence codes: NAS non-traceable author statement

Complexes and other annotated entities (1):
- S100A9 complex: enables, NAS PMID:23123827
